Glaucoma, Open-Angle
Homo sapiens, DisGeNET, curated associations

UMLS: C0017612
Class: Disease or Syndrome

Associated genes (12):
- MYOC (myocilin): score 0.70; CTD; 1 papers
- OPTN (optineurin): score 0.50; CTD; 2 papers
- WDR36 (WD repeat domain 36): score 0.44; CTD; 1 papers
- CDKN2B-AS1 (CDKN2B and CDKN2A antisense cis and trans regulatory RNA 1): score 0.43; CTD; 1 papers
- TMCO1 (transmembrane and coiled-coil domains 1): score 0.41; CTD; 1 papers
- CAV2 (caveolin 2): score 0.40; CTD; 1 papers
- ATXN2 (ataxin 2): score 0.40; CTD; 1 papers
- TXNRD2 (thioredoxin reductase 2): score 0.40; CTD; 1 papers
- CAV1 (caveolin 1): score 0.30; CTD; 1 papers
- FOXC1 (forkhead box C1): score 0.30; CTD; 1 papers
- PTGS2 (prostaglandin-endoperoxide synthase 2): score 0.30; CTD; 1 papers
- FNDC3B (fibronectin type III domain containing 3B): score 0.30; CTD; 1 papers
